ETHACRYNIC ACID
Homo sapiens, DSigDB

Evidence: approved drug, ChEMBL activity

Targets (10):
- ALDH1A1 (aldehyde dehydrogenase 1 family member A1): Potency 14125.4 nM
- CYP2C9 (cytochrome P450 family 2 subfamily C member 9): Potency 631.0 nM; AC50 630.96 nM
- EHMT2 (euchromatic histone lysine methyltransferase 2): Potency 70794.6 nM
- GMNN (geminin DNA replication inhibitor): Potency 18837.5 nM
- IDH1 (isocitrate dehydrogenase (NADP(+)) 1): Potency 18356.4 nM
- NFE2L2 (NFE2 like bZIP transcription factor 2): Potency 2371.0 nM
- POLH (DNA polymerase eta): Potency 79432.8 nM
- POLI (DNA polymerase iota): Potency 10000.0 nM
- RORC (RAR related orphan receptor C): Potency 37578.0 nM
- VDR (vitamin D receptor): Potency 2238.7 nM; Potency 7943.3 nM; Potency 19952.6 nM
